# Acetate stress iModulon

Organism: Pseudomonas putida KT2440
Source: iModulonDB, dataset precise321
Method: independent component analysis of an RNA expression compendium
Expression variance explained: 0.67%

Member genes:
- PP_0269: putative Glutamate synthase, large subunit [Amino acid transport and metabolism]
- aruC (PP_0372): Acetylornithine aminotransferase 2 [Amino acid transport and metabolism]
- PP_5458: conserved exported protein of unknown function
- PP_1263: putative Fusaric acid resistance protein [Cell wall/membrane/envelope biogenesis]
- PP_1264: putative Fusaric acid resistance protein [Function unknown]
- PP_1265: conserved protein of unknown function [Function unknown]
- PP_1266: putative Fusaric acid resistance protein [Defense mechanisms]
- PP_3180: Smp-30/Cgr1 family protein [Carbohydrate transport and metabolism]
- PP_4488: conserved exported protein of unknown function [Function unknown]
- PP_4557: conserved exported protein of unknown function [Function unknown]

Function: Acetate specific response
Category: Stress
